Organism: Drosophila melanogaster
Source: FlyBase gene groups

N-glycosyl hydrolases (NGH) (16):
- Targ2 (Terminal ADP-ribose protein glycohydrolase 2)
- CG2909 (uncharacterized protein)
- CG5418 (uncharacterized protein)
- Sarm (Sterile alpha and Armadillo motif)
- CG11158 (uncharacterized protein)
- Parg (Poly(ADP-ribose) glycohydrolase)
- CG3568 (uncharacterized protein)
- CG12177 (uncharacterized protein)
- Smug (Single-strand-selective monofunctional uracil-DNA glycosylase)
- Targ1 (Terminal ADP-ribose protein glycohydrolase 1)
- Ogg1 (8-oxoguanine DNA glycosylase)
- Targ3 (Terminal ADP-ribose protein glycohydrolase 3)
- Tdg (Thymine DNA glycosylase)
- Nthl1 (Nth-like DNA glycosylase 1)
- CG9752 (uncharacterized protein)
- RpS3 (Ribosomal protein S3)

O-glycosyl hydrolases (OGH) (82):
CG6426, LysX, CG11159, alpha-Man-Ib, Cht4, Hexo2, Mal-A8, Idua, Mal-A7, Edem1, Mal-A3, CG33090, LysP, Mal-B1, Edem2, Gba1a, Hexo1, CG33080, LManIV, LysS, alpha-Man-Ic, Cht10, CG8492, Naglu, Mal-A4,
CG7798, Cht9, Parg, CG16799, alpha-Man-Ia, Mal-A2, CG7997, LysE, CG6429, Amy-p, beta-Man, LManV, Treh, AGBE, CG7985, Cht8, CG30062, LManIII, Mal-A6, CG16965, LManVI, LysB, Cht2, Oga, CG5731,
betaGlu, Amyrel, Mal-B2, Ect3, fdl, alpha-Man-IIa, CG14823, Mal-A5, Cht7, LManI, Cht6, GCS1, Fuca, CG14015, tobi, CG6435, CG15117, ENGase, Cht5, Gba1b, LManII, Cht11, GCS2alpha, CG16756, CG6421,
Mal-A1, Gal, LysD, CG9485, Amy-d, CG9701, alpha-Man-IIb

Gene group: Glycoside hydrolases (GH)
Identifier: FBgg0000832
Parent terms: subgroup of Hydrolases (HYD)
Child terms with annotated genes: N-glycosyl hydrolases (NGH) (16); O-glycosyl hydrolases (OGH) (82)
